CNOT10 (Homo sapiens): relations recorded in MSigDB transcription factor motif sets

CNOT10 has its expression controlled by AHR; ELK1; ETS1; GABPA; GABPB2; RFX1.